Gene set: GRANULOCYTE COUNT
Species: Homo sapiens
Database: Enrichr library GWAS Catalog 2025
Set type: genes mapped to variants associated with a trait
Resource: https://www.ebi.ac.uk/gwas

Genes (100):
ABO ACKR1 ACKR2 ACVR1B ADGRL4 AHI1 ARHGAP23 ARK2N ATXN1 AZIN1 BCL2L13 CA11 CCDC125 CD300LF CDK6 CHD7 CHSY1 CNN2 COQ8A CREB5 CRHR1 CRK CSF3 CSF3R CXCL12
CXCL2 CXCL6 CXCR2 DOCK8 EHD4 EML6 ETS1 FADS1 FADS2 FAM186A FCGR2B FLT3 GC GCKR GFI1B GLCCI1 HBS1L HECTD4 HLA-C HNF4A IFITM2 IL1RN INPP5E IRF8 JAML
JMJD1C LEPR LYN MAML1 MAPK4 MARK4 MAST2 MEAK7 MPO MYO1G NAA38 NDFIP1 NLRP3 NOSTRIN NOXRED1 NPC1 PCGF3 PIGL PLAUR PMPCA PNKD PRTFDC1 PTPN22 RAB37 RAD51B
RASA2 RBPMS RCBTB1 RIN3 S1PR2 S1PR4 SCD5 SH2B3 SLC12A7 SLC22A4 SLC25A24 SPC25 STXBP6 TADA2B TBC1D8 TERT THADA TNFRSF10C TNS3 TRAP1 UMAD1 USP50 VMP1 ZBTB16 ZMIZ1
